GOCC_RIPOPTOSOME
Homo sapiens, MSigDB 2026.2.Hs, GO cellular component

ripoptosome

Exact source: GO:0097342

Members (6):
RIPK1, CFLAR, FADD, CASP10, CASP8, RIPK3
